Taste 1 receptors (TAS1R)
Homo sapiens, HGNC gene groups

The TAS1R1+TAS1R3 heterodimer receptor functions as the savory receptor, responding to L-amino acid binding, especially L-glutamate. The umami taste is most frequently associated with the food additive monosodium glutamate (MSG) and can be enhanced through the binding of inosine monophosphate (IMP) and guanosine monophosphate (GMP) molecules.   The TAS1R2+TAS1R3 heterodimer receptor functions as the sweet receptor by binding to a wide variety of sugars and sugar substitutes. TAS1R2+3 expressing cells are found in circumvallate papillae and foliate papillae near the back of the tongue and palate taste receptor cells in the roof of the mouth. References: PMID:15353592.

Identifier: HGNC group 1161
Parent terms: subgroup of Taste receptors

Members (3):
- TAS1R1 (taste 1 receptor member 1)
- TAS1R2 (taste 1 receptor member 2)
- TAS1R3 (taste 1 receptor member 3)
